# Fetal Development-L1-Neuroendocrine Cells

Organism: Homo sapiens
Source: Enrichr library Azimuth 2023
Set type: marker genes of a cell type
Resource: https://azimuth.hubmapconsortium.org/

Genes (9):
- ASCL1 (achaete-scute family bHLH transcription factor 1)
- DDC (dopa decarboxylase)
- GHRL (ghrelin and obestatin prepropeptide)
- HEPACAM2 (HEPACAM family member 2)
- LINC00261 (long independently transcribed non-coding RNA 261)
- MS4A8 (membrane spanning 4-domains A8)
- SEC11C (SEC11 homolog C, signal peptidase complex subunit)
- TFF3 (trefoil factor 3)
- TPH1 (tryptophan hydroxylase 1)
